Regulon: LBD2 binding targets
Species: Arabidopsis thaliana
Database: Plant Cistrome DAP-seq (O'Malley et al. 2016)
Family: LOBAS2
Product: LOB domain-containing protein 2
GEO sample: GSM1925388
Assay: DAP-seq on PCR-amplified, unmethylated leaf genomic DNA
Peaks: 8586
Target rule: peak summit from 1,000 bp upstream to 200 bp downstream of the gene start

Genes with a peak near their start (2720):
P40, AT4G21192, AT1G15890, AT4G04601, AT2G30960, AT2G37730, NBR1, PME1, LZF1, AT2G40310, AT5G06810, AT5G27370, AT1G71210, AT3G02690, ZIP4, AT1G33612, PETC, AT1G04200, AT3G03620, AGP16, RKF2, AT1G07020, AHG1, AT4G25370, AT1G70209,
AT1G30515, AT2G17660, PEX3-1, AT5G16520, AT2G28460, AT5G56075, UCH1, AT3G17261, AT4G24030, AT4G03830, ESP4, AT5G06110, PDH-E1 ALPHA, AT5G42010, AT5G49640, AT4G16410, SNC1, CLE6, PRP40C, AT2G17020, VAMP728, AT1G42480, AT4G16447, emb1644, CPISCA,
IQD25, AT2G46308, AGC1.5, LBD14, AT1G44050, SPL14, AT3G23660, AT5G44000, CHX19, AT3G04780, AT3G55890, AT1G67350, AT1G11110, AT3G03320, EMB2816, FDM5, VPS2.3, AT5G41800, AT5G18190, AT4G01930, AT1G17520, PP2A-2, AT1G14810, NP1, AT5G46930,
AT5G48630, PFA-DSP5, AT5G01110, SUA, AT4G30390, TPR13, MIR447a, AT2G05600, AT5G66830, AT4G16530, AT2G42910, AT5G18800, AT5G19630, NAC058, OBE1, AT1G59860, AT1G75335, AT5G17440, ROPGEF12, AT5G09540, CHR1, AT5G62570, PHT4;3, AT1G77420, CYP71A25,
AT3G54150, AT3G49744, ALPHA-SNAP2, AT5G03050, AT3G45200, AT1G50740, AT3G06520, AT1G29070, MMZ1, AT3G12620, AT1G78990, AT1G72620, DSEL, AT4G01230, AT3G06335, AT5G09710, SHN1, AT3G08780, JOSL, AT5G26220, AT3G09200, AT3G16160, AT3G27550, AT2G14870, AT2G33280,
AT1G51823, AT1G66290, WNK10, AT4G28070, AT3G55590, CNGC5, AT4G24175, HOL3, AT2G41945, GLR2.9, AT3G44280, AT5G04790, MIR402, AT2G36895, AT2G42310, AT4G37240, AT2G35090, FIB1, AT4G11940, AT1G79980, AT2G38450, AtCDC48B, AT1G15590, AT1G45238, AT4G33560,
AT1G13970, KUP5, AT3G47341, AT5G67385, AT2G39420, AT5G54950, AT5G05720, PHB1, AT1G71370, AT4G25210, AT5G61445, AT2G18070, AT5G41675, APG7, AT5G05820, ACT7, ATAN11, AT1G36980, BZR1, AT2G04865, UBC14, AT4G09360, AT1G53620, AT4G24300, AT4G31510,
ENODL17, AT1G26320, AT1G59910, AT4G10330, AT5G16610, AT3G59840, AT5G48835, AT5G66770, AT5G55970, GSTT3, TBL24, AT1G12590, AT3G20870, IAA14, AT4G29260, AT2G12462, PAP23, AT3G58390, AT3G12440, AT2G04090, PREP1, AT2G31141, AKR4C11, FER, AT5G43410,
AT3G11990, CESA1, SCPL15, AT2G22110, AT1G26970, RRF, AT2G10340, SWI3C, AT4G22240, EBS1, AT3G15548, UBC5, AT4G01935, EXO70H3, AT1G32140, SIP2;1, AT5G18790, AT2G22120, AT4G12060, AT4G36860, AT5G43310, NOV, MIR156c, CYP71B35, AT1G78760,
AT3G07025, AT5G44330, AT5G25800, AT2G34270, SUS4, AT5G61490, THO1, JAL22, PHS1, VSR2, AT1G22720, EMB2247, AT3G48440, APX6, AT5G65005, AT4G28068, AATP1, AT5G01760, AT3G24120, PCNA2, ICME-LIKE1, AT5G04047, AT3G26730, OTC, AT1G49015,
MED9, AT1G09200, AT5G09620, AT1G73750, PUMP1, AT1G36078, AT4G14250, AT5G38195, ABCC10, ECA4, AT5G58410, VTC4, AT4G39380, AT2G23680, GR1, AT2G37890, AT2G23650, AT3G21805, NLM1, RBL3, ABCG5, AT4G20095, NRPB10, AT5G15400, Hsp89.1,
CLS, ALA2, SRO1, RABC2b, AT3G19890, AT5G01740, AT1G11540, WRKY43, AT1G04470, AT2G02520, ZF2, AT4G16920, HEMA3, GONST2, AT4G21310, AT3G49830, XPB2, CYP704A1, AT1G51820, KAC2, BAM4, AT2G29840, NF-YC4, AT4G39610, AT5G43725,
TIP1;3, AT3G54100, AT5G11730, AT3G42850, AT5G24830, AT5G15190, CLT2, AT4G27380, MORF9, ANNAT8, RBK2, AT3G56300, AT5G26770, AT3G57780, XYL1, ABO1, AT3G46540, AT4G28690, AT2G38304, AT5G44080, AGP13, AT1G08870, AT5G02890, AT1G20300, AT5G56940,
AT1G12870, AT5G22760, AT4G19420, AT3G16650, AT4G26240, AT5G22100, MNS3, PPCK2, AT1G06900, AT3G51980, PSK2, AT1G68940, AT3G26990, STT3A, RABA5b, AT3G16200, LECRKA4.2, AT5G13260, AT2G21810, AT1G48770, AT2G28580, HTB4, EMB2271, TRB3, AT5G51960,
AT3G26561, AT3G09585, AT4G02040, AT1G02740, AT2G35736, AT5G26670, AT3G15040, PGPS2, JAZ4, AT1G26920, AT3G45638, ATECP31, DPB2, AT3G56470, BEN1, AT4G02715, AT2G34123, MIR418, AT4G01023, AT2G30710, AT2G17530, AT4G06479, AT4G27580, AT1G15165, CRCK2,
AT5G55855, CYP705A21, AUD1, RBP47A, NIH, FUC1, AT3G18957, AT3G22510, AT5G18150, ENODL13, AT5G03600, SYP131, IGPD, MGD2, LINC2, MKK10, BETA-OHASE 1, PMT5, AT5G15620, SHW1, AT2G44400, AT5G61670, APL3, MAN7, AT3G07030,
bZIP68, AT4G11160, AT5G03830, PPD5, AT1G80040, PHT3;1, CDC48, AT4G29550, AT4G02190, DRP5A, AT1G67950, AT4G01865, AT4G31310, AT4G24025, AT1G70790, AT4G08869, EDA34, MYB30, PIF3, YY1, PPCK1, AT5G45760, AAE13, AT1G52710, AT5G64600,
AT1G74390, AT3G42780, AT1G73340, AT3G47080, SSR16, ML5, AT4G02550, ELF4-L4, AT5G12400, AT3G01435, PRR2, AT2G24310, AT5G41420, AT5G04600, AT3G16760, AT3G56600, AT3G48195, AT1G65010, AT4G31170, AT3G08630, AT4G18030, MES6, SIGF, AT5G09975, AT3G41761,
MRD1, AT1G77030, POB1, LHT2, AT3G48600, AT1G33430, EBF2, AT2G18740, PRMT7, AT5G50780, AT3G61260, AT2G33730, AT2G39500, AT1G17340, AT1G48160, AT2G22400, BZIP28, AT5G60080, AT5G03590, AT4G34760, RAP2.6, AT3G43623, SDR3, AT4G03120, AT2G14288,
AT5G45715, AT1G71460, RPT5A, CYCD2;1, AT2G31981, AT3G06470, AT5G19750, IMPL1, AT5G16590, WRKY26, AT3G09925, UBQ1, AT2G25964, VDAC2, AT2G35738, AT2G34580, WRI4, RLK902, AT1G70220, RALFL22, FANCM, AT5G23470, AT4G38820, AT1G32763, AT1G49360,
AT4G37700, AT3G14830, nMAT1, RNS2, AT2G27180, AT3G07310, AT3G24517, MOT1, AT3G25120, AT2G34450, Fes1C, AT5G07580, AT3G06210, AT4G31080, AT5G38396, AT2G38500, FIO1, PA200, AT1G78922, AT2G46170, SEC10, AT2G46300, AT5G45410, SOUL-1, AT1G56150,
AT2G01010, AT3G03626, XTH20, AT1G67280, AT2G46040, SNRK2.10, AT2G41082, AT3G50430, AT1G06135, AT2G39865, AT4G14548, AT3G18840, CAT2, AT5G24980, AT4G38932, AP19, AT1G61960, AT5G64090, WRKY62, AT4G22530, AT2G04830, HB-1, AT3G45510, AT1G05562, AT1G19490,
WPP2, AT5G65820, CAT5, AT1G51240, AT1G32385, ATCHX5, AT4G23970, PDIL1-2, AT2G07687, AT3G62920, ROC2, DIN2, AT4G16070, CAMS1, AT5G16160, ADF4, MES15, AT5G52740, AT2G31410, GTE3, AT4G01328, AT5G38590, AT5G26690, RID3, AT5G27010,
AT3G11460, AT1G01540, AT3G09860, AT3G57580, AT3G11060, BAG1, CORI3, AT3G53650, AT4G26800, AT1G72070, AT1G08890, SCAMP2, AT2G01090, AT5G38400, ESC, AT4G03470, AT1G23590, AT2G45320, AT4G31020, CUL2, AT5G38260, AT1G45150, AT1G22200, PAL1, AT3G59640,
AT5G46620, AT5G51190, EMB2261, AT5G51540, AGL30, ACS10, AT1G45403, ERF73, AT1G74790, AT1G26650, AT2G43320, AT1G30670, STP6, AT1G11010, DGD1, AT2G34985, J11, WRKY69, AT3G58910, AT3G06990, UBA1A, CRTISO, AT5G22580, AT4G01915, AT3G56610,
AT1G26640, ATM1, AT2G39850, AT5G57035, SEN1, AT4G17760, PGM, AT1G09190, emb1688, AT1G01660, ARI9, QWRF9, GUS3, AT1G31460, IAR1, CYP96A13, TUB1, delta-ADR, ORA59, TPPC, AT1G15970, AT2G22201, NRPD2A, LIP1, SHOT1,
AT1G21327, RDUF2, ATKDSA2, AT4G17070, PIR121, TRFL7, AT1G12890, AT3G45810, AT5G47090, FLA15, PI-4KBETA2, AT5G65687, AT5G22930, AT3G57800, AT1G64430, AT5G43403, AT5G14860, PP2AA3, PLP3b, AGT3, AT2G34160, AT3G43240, GTE7, SCRL22, AT4G20325,
PRA1.A2, AT1G33360, MIR864, AT4G02725, AT2G16750, AGP18, AT3G09670, AT1G03920, AT2G18920, AT1G72160, AT2G35490, AT2G34210, AT5G52420, MPK9, AT3G44955, MAPKKK5, ACT2, AT3G17150, FAH1, HSF1, AT2G06904, SPL11, PDLP4, AT2G47350, AT5G15480,
AT2G37540, CYP76G1, GLCAK, AT1G28410, AT3G25719, Cand7, AT5G09430, GAPC1, AT4G25770, AT3G02880, AT4G36270, ECIP1, AT3G62380, RAD23B, AT5G14050, RTFL15, AT5G37410, BZIP25, RABE1c, AT2G21300, AT3G57680, AT1G07310, ABCI20, AT1G80060, AT3G57490,
AT2G23230, AT3G23200, AT5G43770, BPC5, FER4, AT4G18593, AT1G70600, MHK, AT4G04630, AT3G58200, AT1G62320, AT3G09960, AT3G09020, AT5G07340, DPD1, AT1G66245, CMT3, AT5G13350, AT2G15610, AT2G02835, GLN1;4, AT2G02840, AT1G10800, AT4G32670, AT2G27285,
ERF13, PP2C74, TGA6, SUC2, AT5G38070, VIM1, AT5G28750, EHD2, AT2G14289, AT2G36130, SS2, CPK22, ACA1, IP5PI, AT5G14480, AT3G61160, AOX2, SOS2, EMB2761, AT3G05760, ESP, RAN2, PAP17, AT3G15290, CYP716A1,
AT4G23580, AT1G21281, AT5G11830, AT5G39640, AT3G03020, AT1G23100, LDA, AT5G58490, TBL8, RUS6, PRA1.F1, KAPP, AT1G60995, AT4G01735, AT3G17710, AT3G18870, SOB3, CYCD1;1, AT1G62420, AT1G14950, AT5G46460, XRI1, AT1G12800, AT5G52390, AGP25,
AT3G09730, AT5G37400, AT1G76740, AT3G29180, SK6, AT2G19180, ABO5, GCP2, GAE3, UPL1, AT2G47690, AT5G55720, AT1G05380, AT2G01020, PNC1, FQR1, AT4G14251, SS3, AT4G38092, AT3G53910, AT1G32920, ACS4, AT3G02560, MYB107, pde191,
AT4G05140, AT1G28730, AT1G67148, AT1G80250, AT2G25130, AT5G56910, AT2G42550, scpl48, GPAT3, LPP4, AT5G04060, AT2G22820, MEE18, NAC095, AGL99, MYB80, AT5G07950, AT5G04480, CRY3, AT3G26560, AT1G07705, AT5G58100, FAR4, AT4G01760, SUS2,
CESA10, EMB3111, WES1, RHM1, emb1417, AT4G24830, AT4G31050, DDI1, AT5G28615, AT3G07273, AT4G11670, AT5G59060, AT2G46290, AT5G59616, AT4G08455, EMB2754, AT1G69210, AT4G40020, PBC2, AT2G37000, AT1G17450, FTSH6, AT5G19230, AT1G25570, AT2G23790,
AT2G23120, AT1G26530, AT5G19720, AT3G19630, LPPepsilon1, PMP22, AT5G24970, RBL10, PERK4, MEE60, EPC1, MYB12, ROP1, AMT1;1, WIP2, AT3G42160, AT2G45060, AIR9, NHX8, AT2G45540, AT5G42250, AT2G30020, AT1G76210, AT2G18930, SR30,
AT2G44065, AT5G51730, AT1G16830, G3Pp4, AT3G28193, AT5G46630, AT5G04170, AT3G62180, AT3G21100, PDLP2, RALFL17, AT3G04890, AT5G09976, AT1G69070, AT5G27950, AT1G75810, AT5G47830, AT3G60200, AT5G16170, PREP2, AT1G28007, AT5G14230, AT3G49050, GSTF14, AT2G19710,
AT4G37420, AT1G31490, AT4G15830, AT3G26935, ASL9, CHR4, AT1G77230, BAK1, AT1G80400, AT5G10340, AT2G29850, AT1G75200, WRKY29, HA8, AT3G41979, AT5G38060, AT1G05350, AT3G11070, BIL4, AT2G39870, SKS2, emb1067, AT3G27325, IMD3, ACT12,
AT3G45620, AT5G18910, RABB1C, AT2G04280, RBL5, PHIP1, AT3G55780, AT4G28060, AT1G22170, CLT3, AT1G07270, AT1G12100, GSTU13, AT1G50510, AT5G61990, AT5G10960, AT5G27890, CR88, AT4G00234, AT1G07040, AT5G48800, B160, QSOX2, PPD6, AT5G46650,
AT3G09550, AT5G54940, GUT15, AT1G18415, AT5G56730, ASE3, GPX7, TDP1, LST8-2, AT4G21720, SCRL13, AT5G01230, AT3G60897, CLC2, AT3G10980, ATXRCC1, AT1G49390, emb1473, DL1D, AT1G24050, AT4G36052, HYP1, AT2G39280, AT2G06002, LOX1,
AT4G22830, AT4G39470, AT1G11410, AT4G38150, AT2G16660, AT1G22270, AT5G27790, AT2G17350, FLA7, AT1G61667, AT1G67365, AR791, APS2, UPS1, PRS3, MAC5B, AT3G63290, SWEET1, AT1G17345, AT1G18440, AT5G51140, AT4G29690, AT2G45670, AT5G42090, AT3G19810,
VEL1, FaTA, AT4G26095, AT1G05450, AT5G66060, SRS4, AT5G57830, AT5G06180, LpxB, WOX4, AT5G12040, AT2G22821, AT3G54550, AT2G45030, AT1G11370, AT1G05660, AT4G02900, AT1G78560, AT2G30942, TOC120, AT5G58450, AT5G05965, ACA4, AT4G33540, AT4G35785,
AT5G49040, AT5G57300, AT3G52240, AT4G15755, AHP2, ATCS, IRX1, AT3G48900, CAM3, ARLA1D, AT1G14130, ELF8, SK3, AT1G45332, PRPL35, AT5G49600, AT2G16760, AT1G30640, IQD6, DAL1, PAP6, AT1G72510, AT3G02390, AT3G12830, AT1G33350,
AT1G33860, AT5G03000, AT2G18735, AT3G24080, AT5G47030, RSZ21, AT2G01060, SCL28, AT5G01420, AT1G76570, AT5G16060, AT3G45020, AT3G36659, AT3G18960, AT1G26500, AT3G12345, TLL1, VTE1, AT4G20160, NIP1;2, AT2G38690, PEX11B, RTFL11, AT1G58090, AT2G17030,
AT2G22730, AT5G35180, AT3G62220, CDC20.5, BUB3.1, AT5G41685, AT3G43574, AT1G33750, OWL1, MKK7, RRA2, AT4G18490, DOT1, AT5G39230, AT1G73160, AT1G12244, MHX, MYB24, AT1G03440, AT1G80530, AT4G02220, AT1G28395, AT3G44235, BTF3, AT1G69160,
AT5G15254, AT5G61370, AT1G50890, AT2G24550, AT1G28720, APL1, AT5G52670, IBS1, AT1G15770, GCP1, KIWI, TRFL1, ACA10, AAO3, AT3G12870, AT2G31810, AT5G42785, AT3G27900, AT1G61780, ADT6, AT5G04800, AT1G20110, AT4G17700, AT1G06002, AT1G28060,
AT5G58840, AT3G26630, AT5G56390, AT5G28823, AT5G53360, AT3G30460, AT1G27350, AT5G51530, 3xHMG-box1, AT4G03020, AT1G01770, PWP2, SNF7.2, STP7, AT1G42190, AT1G48530, AT5G54090, AT3G53320, AGP41, AT4G04480, AT2G05755, NST-K1, RHS17, FLA13, HHP3,
AT5G62650, LCR9, AT1G71840, AT2G21430, AT2G36570, EMB1789, AT2G44600, RS31a, AT1G31760, MSP2, AT4G13170, AT3G11350, AT1G66855, AT4G36150, AT5G63370, AT1G66345, AT1G49980, LBD4, AT4G32765, MCM2, AT2G05720, SP1L3, AT3G02490, CYP78A7, YUC2,
AT1G03520, AT5G51560, AT2G19893, AT5G63952, AT3G47836, AT5G17070, PAD4, ATGP4, BRCA1, AT1G56380, SR1, AT5G67350, AT4G19191, AT1G04540, AT4G28890, AT3G03580, AT5G27889, AT2G01100, OFP9, MAPKKK21, HCF107, AT4G03298, AT1G79660, AT1G63550, AT1G11100,
AT1G45231, ATMAP4K ALPHA1, AT5G55960, AT5G15910, AT3G54740, GASA5, AT5G39410, AT2G38695, UCNL, AT2G47115, AT5G53310, RABG3A, AT1G63720, AT2G44580, AT2G14878, ATMS1, LHCA2, AT1G53370, AT3G14870, AT5G40250, CDKB1;2, SARD1, AT3G45800, AT1G07119, AT4G34310,
AT5G47229, AT4G01910, AT1G13350, OTP85, DET3, AT5G02520, HTA7, GPAT8, AT4G33100, MEE51, AT1G33780, AT5G50220, AT1G11050, MIR158b, RAPTOR1, AT4G24700, AT5G18720, AT1G55090, AT1G60750, TIM44-1, AT2G21720, AT5G65550, OVA2, AGL42, AT5G17760,
APM1, ALN, AT1G60720, AT3G28900, AT1G79010, PPT2, AT4G23000, GER1, VLN2, RACK1C_AT, RAP2.10, RS27A, AT2G40580, AT5G40382, AT1G44125, AT4G29020, AT1G73920, GOS11, KP1, HSFA3, AT1G75980, AT3G54210, FRA3, AT5G46910, PIP5K4,
PELPK2, AT5G64730, AT5G49560, LCR81, HSP17.6A, AT3G51870, VOZ2, SR34a, AT2G37840, AT5G60610, AT1G16040, AT3G01660, UGT71B8, AT5G58030, LTP, AT3G54400, AT2G13125, CYP71B16, APP1, AT1G23201, XYP1, AT5G64690, AT5G65560, AT2G29500, AT1G28540,
Phox1, AT5G10350, KAB1, AT3G22421, AT1G75740, AT1G06030, AT2G24780, CRU3, AT3G10810, AT3G17830, PLDP2, AT4G30320, PDCB3, ATM, AT1G20065, AT2G04900, AT1G43040, MAKR4, AT4G23490, AT1G45545, AT2G17670, AT1G61000, AT5G02570, AT1G49405, RMV1,
AT3G05700, PGP1, AT1G73885, AT5G14850, AT5G05945, AT5G10070, PTF1, AT4G31930, Lhca5, AT4G10010, AT1G55770, AAPT2, AT5G11490, AT4G08760, AT1G72170, AT5G14260, PP5.2, AT3G09050, AT3G50800, AT4G31075, TOM5, AT1G26490, AT2G20950, AT3G42660, AT5G05510,
NdhT, AT1G16870, AT5G05990, OXS2, AT5G63640, AT4G22592, SPD1, TPS12, FLA20, PHT1;8, AT4G16915, PME38, AT3G05755, ORP1C, DUF2, AT4G12450, AT5G52882, AT2G19970, APG10, AT5G19830, ACR11, AT5G05710, CK1, MTACP-1, AT1G49975,
AT5G49050, CPUORF7, AT4G15010, LOH1, AT4G08351, ABCE3, AT5G25290, AT1G05980, AT3G49115, CLPP6, YSL5, AT5G61620, AT1G64610, JAZ10, AT5G19100, SIRB, AGL89, AT3G46760, AT5G39895, TOZ, AT4G36440, AT2G35080, AT4G11930, AT3G61100, AT1G04445,
AT4G38552, AT3G18230, AT1G14930, FAD5, AT1G05960, AKR2, GRF5, AT3G02555, AT5G64830, AT5G15710, ATG3, AT4G04670, ATKRS-1, AT2G14095, AT4G34332, AT5G41350, AT5G02170, COR413-PM2, AT4G32960, AT4G26795, ARFA1F, RAE1, AT2G34970, CKA1, AT4G14380,
PHT3;3, AT5G56900, AT5G57567, SR45, AT3G24516, AT4G25300, AT5G52940, AT4G12590, BUB3.2, AT1G16820, AAE14, TIF3H1, AT2G44390, NUDT12, AT2G40050, RABA2b, AT1G71000, AT1G51172, AT1G61790, AT1G19470, AT3G43170, BRD4, AT1G79220, TPP2, AT4G02650,
CIPK21, SGA2, AT4G09440, AT5G63630, BRCA2B, AT1G34640, AT2G32050, AT4G10750, AT4G14368, AT1G15230, AT5G26800, COR15A, MOS6, AT2G29605, AT2G04410, ATE1, DAF1, AT3G54160, AT3G10680, AT2G42450, EC1.5, AT5G07960, AT4G26770, PARVUS, AT3G12840,
AT1G23724, LBD22, AT4G00890, AT5G37420, TBL38, AT3G14860, CKX7, MYB31, TSC10B, AT5G43730, AT5G03370, AT2G39620, AT1G18660, RFC3, ROC1, AT5G41400, AT1G30680, AT1G16825, PTAC2, ACA11, AT1G20400, AT2G14880, AT2G04420, LACS8, AT1G78640,
AT1G67680, AT5G37690, AT4G03295, AT4G38940, AT3G60647, ICME-LIKE2, AT2G33796, MUS81, AT3G42150, RANGAP1, AT3G53640, AT3G07580, TPR6, ABCG14, AT4G01270, AT3G15830, PIN1AT, AT4G31180, SHB, NEF1, AT3G42148, AT1G02965, AT1G12960, AT4G03135, RABA5E,
AT1G67760, AT4G34960, AT5G51795, RFC1, AT5G13240, PLDALPHA2, RLF, AGL105, AT4G07408, LSP1, AT5G62840, CYL1, AT1G63190, AT5G34780, PRA1.B2, AT2G27850, AT1G50410, MAPKKK19, TPL, AT1G63170, CGA1, NHD1, AT3G61270, XLG1, emb1129,
AT5G51590, PRF1, ADC2, AT2G05765, AFP1, AT3G44690, APT3, AT4G39550, AT3G11745, AT3G45525, AT5G57400, BSK9, AT2G38820, PRK, AT2G21700, AT2G35733, AT5G25440, AT5G59970, AT4G09450, AT3G57210, BIN2, AT5G55860, RPH1, AT1G71970, KCO2,
SIK1, TOP3A, TRM10, AT1G15150, AT2G43640, AT2G40290, AT1G71470, AT4G12600, AT1G34060, AT5G44495, ELF3, AT5G10605, CKI1, AT2G40700, AT5G04610, BIOF, AT1G80745, ERD3, HKL1, AT1G67850, AT3G24715, AT5G37530, AT5G44320, AT3G09760, ZYP1a,
HDA18, SCL21, AT1G01260, AT5G15520, AT5G47590, AT5G09445, AT1G07190, PDC2, AT1G16000, SVL4, EMB2654, LHT7, AT5G08391, AT4G19440, AT5G15060, AT1G10580, AT1G30590, AT5G27800, AT3G53330, ASN1, ATRAD17, SGT, TAF2, AT1G24265, SERAT3;2,
UBC10, AT4G23840, AT1G02750, AT4G08035, AT2G23520, AT4G32900, MAPKKK18, AT4G30750, AT3G11470, AT3G24068, AT3G09570, DSPTP1, DBR1, PARC6, AT4G32560, AT3G23170, SCAMP4, AT4G00880, AT1G80580, AT1G70750, AT1G75717, AT5G45275, SYN1, PI4K GAMMA 1, TUA4,
AT5G43530, UBP24, AT1G68238, AT3G05550, VFB2, AT3G61410, AT4G38870, AT3G45740, AT3G09720, AT5G15175, AT1G19450, PCK2, AT3G25855, AT1G55530, AT4G19390, AT5G52550, XF1, AT3G28480, AT1G33290, AT3G07590, AT5G42950, AT4G13820, AT3G24030, AT4G27654, AT5G06120,
AT3G19515, VHA-C3, AT1G70450, AT5G58110, G18E, EXO70H5, AT5G17610, AT1G03515, AT5G64450, GYRB1, AT4G14622, VAP27-1, AT5G67550, AT5G10680, AT1G15930, EMB3147, AT3G04760, DGR1, AT1G02020, AT3G56670, AT3G04250, CYP702A8, AT5G66120, AT1G61350, SCI1,
AT1G55265, AT1G71680, MEE5, SCPL49, AT1G57700, NAC062, AT1G68200, AHL18, AT5G16200, AT4G24750, AT5G09225, AT1G28510, MCM10, AT3G10470, AT2G41970, MYB104, AT1G54700, AT5G28463, AT3G56290, AT5G03550, ATGA2OX1, CKB1, AT1G36745, AT4G14620, AT1G09410,
AT3G10190, MCM8, AT2G28710, AT3G05390, RSR4, AT1G52155, AT4G13200, AT3G58980, AT4G10596, GH9B18, CLPP5, AT5G24500, MIR171c, FUS9, AT1G71528, AT1G11520, ARO4, AT2G13550, WNK8, AT1G19500, AT1G68960, sks12, AT1G60370, CRK31, AT1G26220,
MDP40, CNGC7, AT4G03220, AT4G16442, AT5G19480, WHY1, AT5G15700, AT4G37895, ZCF61, AT1G78780, PERK11, AT5G01980, FBS2, AT5G23460, AT1G49570, AT1G68230, AT1G64185, AT1G57613, RALFL24, AT3G19650, BLH8, ROPGEF1, UMAMIT2, AT4G20300, AT3G21660,
AT3G12470, AT2G01021, ALDH22A1, BARD1, SDG14, AT2G36261, SUE4, NTH2, RABE1b, RHB1A, AT1G80130, AT3G55240, NUDT21, AT1G55590, AT5G10080, CHR24, RIP1, AT1G10110, AT1G67690, AT3G44261, AT5G48830, AT4G38380, GA2, GER2, AT5G11600,
AT5G61290, AT5G57640, AT2G46540, AT3G11690, PUB12, AT1G70949, AT1G64628, AGL75, emb1513, AT1G53560, CRY2, AT2G01260, AT2G23890, AT2G37240, AT3G20430, WRKY51, PPa1, MIR162a, AT1G17490, AT5G22820, AT5G40490, ABIL2, AT5G51970, AT5G28740, AT5G42610,
AT4G20290, MYB106, AT5G39590, AT3G26782, EMB2786, AT1G75290, CPK1, AT4G22800, PLL5, AT5G56260, AT4G02660, AT2G42950, AT5G20950, CAM5, AT3G43520, AT1G20060, AT4G15955, PPL1, AT4G10680, AT5G25450, AT2G05752, AT1G15170, AT3G07250, AT5G07970, AT4G36820,
AT5G05750, SCPL11, AT4G14520, AT1G22960, CCS, GATL7, SDR5, AT3G55960, ATHXK4, AT1G79640, AT5G58210, AT2G46050, AT4G15165, OTP80, AT1G19190, MCM6, VSR6, AT3G26350, AT3G11450, APS3, AT4G16490, AT4G02555, BLOS1, RIC3, IMK2,
AT4G31830, ESB1, Tic22-III, RTL2, CRF4, AT1G74130, AT1G55040, AT2G47680, FIB2, AT2G07213, QQS, AT1G02074, AT4G17180, AT5G41992, AT3G19520, AT3G60380, AT2G19920, AT5G66480, AT2G17360, AT1G64760, QWRF6, AT5G19960, AT5G38212, AT2G46494, AT3G24360,
AT1G76955, PRSL1, AT5G56990, AT4G30010, MPK3, SPP, AT1G04900, BSK1, RALFL20, AT1G33900, AT5G06430, AT5G06470, AT5G66250, RBP45B, AT4G29310, SBP1, ATK4, CHR17, AT3G43250, AT3G10330, AT5G40090, AT5G09711, AT1G53366, PPR336, AT4G30900,
NF-YA6, AT1G74140, AT3G02650, AT3G22160, AT1G23710, AT5G46595, GLY1, SGP2, HAP2, SAR3, AT5G50330, AT3G52250, AT1G73630, AT4G28480, AT5G62610, AT3G54470, CYP77A6, AT1G77620, CYP712A2, AT3G56570, KOM, DAU2, AT3G42380, AT1G56385, PnsB2,
AT5G35688, AT5G12280, AT1G59865, MTPA2, GCL1, AT2G26090, REME1, SARA1A, AT2G01070, AT3G59890, AT2G22650, AT2G15110, AT1G75150, AtPOT1a, AFP3, AT3G48490, AT3G50040, TRM27, AT2G16030, AT1G57550, AT4G27400, AT3G55520, FIP2, EMB2804, OEP6,
ATI2, ABCB26, AT1G28030, SPL2, KUP7, AT3G07568, AT5G08400, AT3G46950, UGE2, AT5G16280, AT5G04020, AT2G39415, TRANS11, AT5G43211, AT3G55390, AT4G02100, CYP71B30P, TIR1, AT1G09400, AT1G75210, MYBC1, AT5G58620, SK19, AT1G20225, AT5G43720,
AT4G22290, AT2G48060, NTMC2T2.1, AT1G54850, NADP-ME1, AT5G53260, PDF1A, MMT, PLAT1, VSR7, KINESIN-12B, AUR2, AT2G28600, AT2G36485, AT5G40410, QUA1, AT2G22660, AT4G22350, GSL04, D6PKL2, TRM14, AT3G61105, CLC-E, AT4G36420, MBD4,
MAP65-2, AT3G56930, CYP82G1, PPa5, AT5G52480, POLD3, SKP2B, CYP76C2, AT3G18779, AT5G46130, MAPR3, AT1G16500, AT4G27350, AT5G22190, AT1G66130, DEG9, AT3G55170, LYM3, AT1G35435, SCRL19, AT5G42405, TPPG, CB5-E, ETL1, GSTF4,
AT1G43980, AT3G48080, AT1G67450, AT4G32285, AT4G02310, PAB1, AT4G03130, AT3G02640, AT1G68680, AT4G25290, HIT3, AT5G09850, AT4G24310, MAN2, 5PTase12, AT5G48270, AT4G36635, AT1G72500, AT4G32910, AT1G27890, AT5G16130, VSR5, HTR11, GDI, PAP13,
MLO4, AT1G45248, PUM2, JASON, AT1G59722, AT5G62240, ARA12, GSTU22, SNL5, AT1G30630, AT3G49540, AT1G44890, SDH7, AT1G20100, AT3G28770, DRL1, PP2A-4, SERAT1;1, AT3G25130, AT1G22882, RABA1e, AT1G04890, SRF1, AT5G03560, AT1G74330,
AT4G03565, AT3G13335, SDR4, OEP37, AT1G11380, AT3G31350, EMB2730, AT3G31950, AT5G46640, COG0212, AT4G28460, AT1G50140, AT5G62290, AT2G45600, AT1G64700, AT4G39570, RPN1B, AT1G11175, AT5G65470, GDH2, AT5G25570, AT5G59900, AT1G70950, AT2G07280, MIR397a,
AT1G10850, AT4G12810, ETC2, AT5G61680, AT2G24030, SHA, ANNAT7, AT1G63870, AT2G32295, AT2G36410, AT2G20930, GRF12, AT5G12000, AT5G48750, HIT1, AT4G30000, AT4G13210, AT5G64540, AT5G53840, CDKD1;3, AO, AT4G03935, AT2G27260, AT1G67360, AT1G05030,
PFI, OXP1, AT2G15020, AT3G62780, AT3G12350, AT3G09040, AT5G45580, AT2G37320, NRPB2, CJD1, AT2G26135, BCAT-2, AT2G38350, AT1G61688, EMB1687, AT5G41330, LHCB4.3, AT4G26960, AT1G32880, WIP3, CDPK6, HOS3-1, YSL6, AT1G45010, AT5G11880,
KASI, MES13, AT5G27020, VPS20.2, AT5G54930, AT4G38560, BGLU13, AT1G06020, AT3G06240, AT1G22730, MIR156h, CRK25, AT1G29010, AT4G19770, AT5G59613, AT4G01740, AT1G61880, XIE, NRPB11, AT4G36980, AT5G03944, AT3G12955, LKP2, AT1G12310, AT3G04900,
SKL2, AT2G28680, AT1G49330, KCO6, AT1G27530, RALFL10, AT1G67900, AT5G38820, UBP22, AT3G24070, AT1G64890, AT1G80245, AT1G28020, AT2G38255, AT4G23820, CRK, ZFP5, AT3G08790, AT5G35160, AT2G12461, AT3G55810, AT3G09540, KAT1, AT2G40920, ADS1,
RD19, KPHMT1, AT5G23110, AT4G22750, AT5G08055, PFK3, CRK33, COL3, ILL2, AT5G58005, CYTC-2, AT3G07522, AT3G03456, AT2G44760, AT5G03220, BGAL9, AT5G39645, AT5G62065, LFY, AT2G01554, EIF3G2, AT5G42170, AT3G22850, AT3G56460, AT2G20940,
AME3, AT1G73530, AT4G26965, SOL1, CHX17, AT4G06688, AT1G78620, AT5G27970, AT4G27852, AT5G35170, AT3G01520, smB, PRF3, AT5G02280, AT5G64541, AT2G27410, AT2G29510, UMAMIT40, AT5G45775, COBL7, AT3G23300, AT1G03820, AT5G42660, PMDH1, REN1,
AT4G13500, AT4G32130, AT3G41762, TCP2, AT1G54260, LpxD1, AT1G32172, AT4G15715, AT3G28830, AT5G08670, FLS2, STP4, AT5G44920, AT2G03010, AT1G24485, AT1G29250, WRKY18, IDH-III, AT1G79540, AT1G13880, AT1G59550, AT3G60410, AT1G75730, scpl40, AT4G19510,
NHX1, KAO2, AT2G01780, MEMB11, AT4G29548, AT2G47330, AT4G26680, TCP11, AT5G47180, AT3G23020, AT4G33770, AT4G16650, AT4G03480, AT4G10815, AT2G17580, AT4G18670, AT5G58480, AT5G27730, GID1B, AT2G24970, AT2G21690, SYP73, AT2G34930, ADK, AT4G38250,
AT5G51300, AT2G16520, AT1G52380, SLO1, HMGB6, AT5G11710, AT1G19550, AT5G55670, EDL1, AT2G19280, DEG10, RD20, AT2G33360, SMP1, AT3G02890, AT3G62790, AT3G04360, RIE1, AT2G44370, AT1G15450, SYTA, AT5G41670, PMSR2, AT3G54130, UGP3,
LD, ATARCA, AT3G24710, AT2G30220, AT4G37022, AT4G16060, AT3G21680, MAG1, AT1G65810, ETFBETA, CID5, AT2G30100, ASP1, AT4G30410, AT3G09280, AT4G17990, AT3G60972, WRKY35, AT2G32970, AT1G21280, AT5G62560, AT3G02645, AT5G58787, AT4G01000, AT1G11020,
AT2G45260, EER4, AT1G31772, AT2G43740, SHI, UBP27, AT5G59020, AT3G46070, AT2G34820, AGG3, AT3G18250, AT3G61010, IAA5, AT4G11770, AT3G20170, AT3G58400, AT5G38390, AT3G46658, AT2G17556, AT3G59630, AT5G44940, PYL5, AT2G14110, AT5G62970, AT1G74370,
HINT4, AT4G28670, AT3G58510, ATMPK8, ABI2, CDKC;1, AT2G23118, AT1G24310, AT3G04170, GLYI7, AT5G54165, AT4G36790, AGL94, AT3G16600, AT1G17610, AT3G18260, AT2G31370, AT5G39380, AT5G28720, AT3G14981, AT1G22600, AT2G36510, AT5G40530, RAD5, RTFL4,
TUF, AT3G21790, AT1G73860, TOM1, IMPA-5, UGT71C3, AT1G48170, P58IPK, AT3G61700, AT5G11700, SCR, AT2G32820, AT2G44630, BGLU47, AT2G37290, AT4G11870, AT2G04230, AT5G52490, AT1G31163, AT1G34418, AT3G45560, AT3G07920, AT2G19270, AT3G50790, AT2G17210,
AT1G71780, DEG8, SMU2, MC4, UPL4, AT2G30320, EMB93, AT4G39870, AT1G08440, AT5G28642, AT3G20220, TBL2, AT4G26450, TCTP, AT5G18140, AT1G64530, AT2G19910, AT5G09510, AT5G04000, AT2G35859, AT2G43270, AT3G15534, RUP2, TIP5;1, AT1G74250,
AT2G16365, FLA3, APC7, AT3G49990, AT1G35410, AT3G25720, AT5G01445, TBL11, EXPA17, AT2G38380, AT2G01023, AT4G30230, MORF1, KCS14, EDA41, AT2G16040, AT1G52910, AT1G17360, AT2G37990, CYP86A4, AT3G50380, AT1G20280, AT2G31800, AT4G11355, MAT3,
EBP, AT2G04540, AT1G04290, ATLIG4, KNAT4, AT5G53100, AT2G26940, KUP10, AT3G44783, GolS6, MIR866, AT3G59300, FOLT1, AT3G57340, CYP709B2, AT1G72860, AMK2, NADP-ME3, FIP1, SHV2, AT4G10600, U6-26, AT3G08762, AT3G10180, RRTF1,
AT2G24945, ENT1, TAF12, LCR10, AT3G18190, AT5G53592, AT2G40280, AT3G43402, AT3G50682, ASP5, AT3G24580, RAB18, NAD-ME1, AT4G26675, AT3G12590, AT3G63460, CYP77A5P, RS2Z32, HAC5, YLS2, AT3G09430, AT1G05970, AT3G62590, HSP17.6II, AT2G24650,
AT4G15970, AT3G16040, AT2G32060, SSP, AT1G14560, UMAMIT8, AT1G49920, AT1G70900, AT1G18460, AT5G66470, MUB5, AT4G13445, AT5G11090, AT3G24480, AT5G03820, FADA, AT1G23037, AT2G41445, HR2, AT5G24080, AT4G17270, AT1G74780, PIRL3, LCAT3, AT1G74860,
AT5G38350, AT5G05985, AT4G09690, AT4G13270, AT3G59160, AT1G64820, SQS1, AT4G14615, AT4G14230, HUB1, AT5G43020, AT5G18200, MAPR2, AT4G17560, UMAMIT32, DAZ1, AT3G50900, AT5G63290, AT1G76230, RRA3, AT1G33840, LBD35, HCF208, AT3G06590, AT5G65000,
AT2G42750, AT5G19030, AT1G76050, SVR1, AT1G28530, AT2G24170, AT1G36942, AT2G22050, AT4G33440, AT4G22190, CXIP2, AT3G24450, RALF23, AT4G39195, scpl3, AT1G74400, EMB2453, RPL18AA, AT4G30310, AT4G30760, AT5G60980, TPR3, VHP2;2, SDN1, AT1G35660,
AT4G19920, AT5G65400, DAD2, SFH12, SULTR1;1, AT2G36240, AT5G52552, SRF4, AT3G59470, DAG2, GLIP6, ACX4, AT2G41250, AT5G46990, SWEET12, HSC70-1, AT3G29790, AT5G51440, HTA8, AT5G10190, CYCP2;1, AT5G57330, AT5G55840, AT4G27395, AT1G51970,
AT4G11990, AT4G27745, PAP28, AT1G71940, AT1G27520, Cpn60alpha2, AT3G09410, AT2G20805, ABCB18, AT5G55050, AT2G39670, AT5G18630, CPR5, AT3G29130, EMB2762, RFNR2, AT1G61860, AT1G16790, AT5G54148, AT1G51130, MIR824, AT2G30650, CYP94B2, AT5G54970, AT3G02710,
TRX5, AT2G14460, SPL8, AT1G62270, EGY2, BGLU24, PUP18, CHLI1, AT4G22720, AT2G14860, AT1G09010, AT1G20270, GSTZ1, HIPP22, AT5G19090, AT1G06830, AT5G26110, AT3G59850, AT3G52110, AT2G40990
